GO term: cAMP-dependent protein kinase inhibitor activity
Species: Schizosaccharomyces pombe
Database: Gene Ontology annotations
Description: Binds to and stops, prevents or reduces the activity of a cAMP-dependent protein kinase.
Identifier: GO:0004862
Parent terms: is a cAMP-dependent protein kinase regulator activity; is a protein serine/threonine kinase inhibitor activity
Aspect: molecular function
Evidence codes: EXP inferred from experiment; IBA biological aspect of ancestor; IMP mutant phenotype

Genes annotated directly (1):
- cgs1 (cAMP-dependent protein kinase regulatory subunit Cgs1): enables, IMP (has input pka1) PMID:1657594; EXP (has input pka1; part of cellular response to glucose starvation) PMID:21869531; IBA
